Organism: Canis lupus familiaris
Source: Gene Ontology annotations
Aspect: biological process
Evidence codes: IBA biological aspect of ancestor; IEA electronic annotation

Genes annotated directly (2):
- SLC30A6 (solute carrier family 30 member 6): involved in, IBA; IEA
- SLC30A9 (solute carrier family 30 member 9): involved in, IEA; IBA

Genes annotated directly: involved in, IEA (9):
SLC30A1, TRPM7, MT-III, SLC39A9, SLC39A8, SLC30A7, SLC30A8, SLC39A13, SLC30A5

Further genes annotated to more specific terms (19):
- SLC1A1 (solute carrier family 1 member 1)
- SLC39A3 (solute carrier family 39 member 3)
- SLC39A2 (solute carrier family 39 member 2)
- TMEM163 (transmembrane protein 163)
- SLC39A14 (solute carrier family 39 member 14)
- SLC11A1 (solute carrier family 11 member 1)
- TRPM2 (transient receptor potential cation channel subfamily M member 2)
- SLC30A10 (solute carrier family 30 member 10)
- SLC39A5 (solute carrier family 39 member 5)
- SLC39A7 (solute carrier family 39 member 7)
- SLC39A4 (solute carrier family 39 member 4)
- SLC39A10 (solute carrier family 39 member 10)
- SLC30A2 (solute carrier family 30 member 2)
- SLC39A1 (solute carrier family 39 member 1)
- SLC39A6 (solute carrier family 39 member 6)
- SLC39A12 (solute carrier family 39 member 12)
- SLC30A4 (solute carrier family 30 member 4)
- SLC30A3 (solute carrier family 30 member 3)
- SLC39A11 (solute carrier family 39 member 11)

GO term: zinc ion transport
The directed movement of zinc (Zn II) ions into, out of or within a cell, or between cells, by means of some agent such as a transporter or pore.
Identifier: GO:0006829
Synonyms: zinc II ion transport; zinc transport
Parent terms: is a transition metal ion transport
Child terms with annotated genes: zinc ion transmembrane transport (29)
